# RB1-DT (RB1 divergent transcript)

Organism: Homo sapiens
Source: LncTarD

Negatively regulated targets (1):
- RB1 (RB transcriptional corepressor 1): Hepatocellular carcinoma, DNA methylation, cell proliferation(+);apoptosis process(-);tumor growth(+); PMID 28300839

Targets, other relation (1):
- DNMT3A (DNA methyltransferase 3 alpha): Hepatocellular carcinoma, interact with protein, cell proliferation(+);apoptosis process(-); PMID 28300839
